Methylcobalamin deficiency type cblG ORPHA:2170
Homo sapiens, Enrichr library Orphanet Augmented 2021

Set type: genes associated with a disease
Resource: http://www.orphadata.org/

Genes (101):
- AFG2A (AAA ATPase AFG2A)
- AHCTF1 (AT-hook containing transcription factor 1)
- ALG10B (ALG10 alpha-1,2-glucosyltransferase B)
- ALMS1 (ALMS1 centrosome and basal body associated protein)
- ANAPC1 (anaphase promoting complex subunit 1)
- ANKRD17 (ankyrin repeat domain 17)
- ANKRD26 (ankyrin repeat domain 26)
- ANKRD36 (ankyrin repeat domain 36)
- ASH1L (ASH1 like histone lysine methyltransferase)
- BDP1 (BDP1 general transcription factor IIIB subunit)
- BIRC6 (baculoviral IAP repeat containing 6)
- BPTF (bromodomain PHD finger transcription factor)
- BRWD1 (bromodomain and WD repeat domain containing 1)
- BTAF1 (B-TFIID TATA-box binding protein associated factor 1)
- CCDC14 (coiled-coil domain containing 14)
- CEP192 (centrosomal protein 192)
- CEP290 (centrosomal protein 290)
- CEP295 (centrosomal protein 295)
- CEP350 (centrosomal protein 350)
- CHD6 (chromodomain helicase DNA binding protein 6)
- CHD9 (chromodomain helicase DNA binding protein 9)
- DCAF16 (DDB1 and CUL4 associated factor 16)
- DMXL1 (Dmx like 1)
- ERCC6L2 (ERCC excision repair 6 like 2)
- GIGYF2 (GRB10 interacting GYF protein 2)
- HACE1 (HECT domain and ankyrin repeat containing E3 ubiquitin protein ligase 1)
- HEATR1 (HEAT repeat containing 1)
- HECTD1 (HECT domain E3 ubiquitin protein ligase 1)
- HELZ (helicase with zinc finger)
- HERC1 (HECT and RLD domain containing E3 ubiquitin protein ligase family member 1)
- HERC2 (HECT and RLD domain containing E3 ubiquitin protein ligase 2)
- HUWE1 (HECT, UBA and WWE domain containing E3 ubiquitin protein ligase 1)
- ICE1 (interactor of little elongation complex ELL subunit 1)
- ICE2 (interactor of little elongation complex ELL subunit 2)
- KIAA0586 (KIAA0586)
- KMT2A (lysine methyltransferase 2A)
- KRIT1 (KRIT1 ankyrin repeat containing)
- MACF1 (microtubule actin crosslinking factor 1)
- MATR3 (matrin 3)
- MDN1 (midasin AAA ATPase 1)
- MGA (MAX dimerization protein MGA)
- MIB1 (MIB E3 ubiquitin protein ligase 1)
- MPHOSPH9 (M-phase phosphoprotein 9)
- MTR (5-methyltetrahydrofolate-homocysteine methyltransferase)
- MYCBP2 (MYC binding protein 2)
- MYO9A (myosin IXA)
- NAA25 (N-alpha-acetyltransferase 25, NatB auxiliary subunit)
- NBAS (NBAS subunit of NRZ tethering complex)
- NHLRC2 (NHL repeat containing 2)
- PARGP1 (PARG pseudogene 1)
- PCM1 (pericentriolar material 1)
- PDS5A (PDS5 cohesin associated factor A)
- PHF3 (PHD finger protein 3)
- PHIP (PHIP subunit of CUL4-Ring ligase complex)
- PIKFYVE (phosphoinositide kinase, FYVE-type zinc finger containing)
- PRRC2C (proline rich coiled-coil 2C)
- PUS7L (pseudouridine synthase 7 like)
- RAB3GAP2 (RAB3 GTPase activating non-catalytic protein subunit 2)
- RANBP2 (RAN binding protein 2)
- RBM26 (RNA binding motif protein 26)
- RBM28 (RNA binding motif protein 28)
- REV3L (REV3 like, DNA directed polymerase zeta catalytic subunit)
- RIF1 (replication timing regulatory factor 1)
- SENP6 (SUMO specific peptidase 6)
- SHPRH (SNF2 histone linker PHD RING helicase)
- SKIC3 (SKI3 subunit of superkiller complex)
- SLF2 (SMC5/6 complex localization factor 2)
- SMG1 (SMG1 nonsense mediated mRNA decay associated PI3K related kinase)
- SREK1 (splicing regulatory glutamic acid and lysine rich protein 1)
- TAF1 (TATA-box binding protein associated factor 1)
- TAOK1 (TAO kinase 1)
- TASOR (transcription activation suppressor)
- TASOR2 (transcription activation suppressor family member 2)
- THOC2 (THO complex subunit 2)
- TNRC6A (trinucleotide repeat containing adaptor 6A)
- TPR (translocated promoter region, nuclear basket protein)
- TRPM7 (transient receptor potential cation channel subfamily M member 7)
- TTC21B (tetratricopeptide repeat domain 21B)
- U2SURP (U2 snRNP associated SURP domain containing)
- UBN2 (ubinuclein 2)
- UBR1 (ubiquitin protein ligase E3 component n-recognin 1)
- UBR5 (ubiquitin protein ligase E3 component n-recognin 5)
- USP24 (ubiquitin specific peptidase 24)
- USP34 (ubiquitin specific peptidase 34)
- USP37 (ubiquitin specific peptidase 37)
- USP45 (ubiquitin specific peptidase 45)
- USP9X (ubiquitin specific peptidase 9 X-linked)
- UTP20 (UTP20 small subunit processome component)
- VPS13A (vacuolar protein sorting 13 homolog A)
- WRN (WRN RecQ like helicase)
- XPO4 (exportin 4)
- YTHDC2 (YTH N6-methyladenosine RNA binding protein C2)
- ZBED6 (zinc finger BED-type containing 6)
- ZC3H11A (zinc finger CCCH-type containing 11A)
- ZMYM4 (zinc finger MYM-type containing 4)
- ZNF236 (zinc finger protein 236)
- ZNF451 (zinc finger protein 451)
- ZNF621 (zinc finger protein 621)
- ZNF638 (zinc finger protein 638)
- ZNF644 (zinc finger protein 644)
- ZZZ3 (zinc finger ZZ-type containing 3)
